Gene group: Steroid 5-alpha reductase family (SRD5A)
Species: Homo sapiens
Database: HGNC gene groups
Identifier: HGNC group 1967

Members (5):
SRD5A3, SRD5A1, TECR, TECRL, SRD5A2
